Organism: Homo sapiens
Source: DGIdb

Targets (6):
- EGFR (epidermal growth factor receptor): inhibitor; ChEMBL
- ERBB2 (erb-b2 receptor tyrosine kinase 2): inhibitor; ChEMBL
- FGFR2 (fibroblast growth factor receptor 2): TTD
- FGFR3 (fibroblast growth factor receptor 3): TTD
- FLT1 (fms related receptor tyrosine kinase 1): inhibitor; ChEMBL
- KDR (kinase insert domain receptor): inhibitor; ChEMBL

Compound: AEE-788
